Phenotype: embryonic/larval ventral tracheal anastomosis
Species: Drosophila melanogaster
Database: FlyBase phenotype annotations (phenotypic class, or the anatomical structure affected)
Description: Tracheal node that connects the left and right ganglionic branches of an embryonic/larval tracheal metamere. Only 3 pairs of ganglionic branches are joined at the midline by a ventral anastomosis: ganglionic branches 0, 1 and 2. Forms during embryonic stage 16.
Identifier: FBbt:00000336
Synonyms: larval tracheal ventral commissure; larval ventral anastomosis
Parent terms: is a embryonic/larval tracheal section; is a tracheal node
Child terms with annotated genes: larval ventral tracheal anastomosis 0 (1); larval ventral tracheal anastomosis 1 (1); larval ventral tracheal anastomosis 2 (1)

Genes whose perturbation gives this phenotype (2):
- Mad (Mothers against dpp): Mad<12> PMID:10075933
- nej (nejire): nej<3> PMID:10075933

Further genes annotated to more specific terms (1):
- comm (commissureless)
